# Guanidinyl-naltrindole di-trifluoroacetate

Organism: Homo sapiens
Source: DSigDB
Evidence: PubChem bioassay activity

Targets (6):
- ALDH1A1 (aldehyde dehydrogenase 1 family member A1): Potency 1.5849 uM
- EHMT2 (euchromatic histone lysine methyltransferase 2): Potency 3.5481 uM
- GNAI1 (G protein subunit alpha i1)
- HPGD (15-hydroxyprostaglandin dehydrogenase): Potency 3.1623 uM
- MPHOSPH8 (M-phase phosphoprotein 8): Potency 31.6228 uM
- RGS12 (regulator of G protein signaling 12): Potency 7.9433 uM
